Gene set: 16849537-SuppTable4
Species: Homo sapiens
Database: Harmonizome dataset GeneSigDB Published Gene Signatures
Study: PMID:16849537
Link: http://genesigdb.org/genesigdb/signaturedetail.jsp?signatureId=16849537-SuppTable4
Set type: PubMedID
Association: gene-PubMedID associations by PubMedID of publication reporting gene signature
Measurement: association by data aggregation

Genes (79):
ASS1 ARRB1 ZNF395 ABAT MYL11 HDAC5 SKP2 TMEM47 CXCR4 GAREM1 RWDD3 NEBL ADAM10 STATH TNFAIP3 PLK2 MYO18A GADD45A PDP1 AQP3 JAKMIP2 ALK TMEFF1 NMRK1 PDGFD
MORC4 MYOD1 GPM6B ITPKB MET VWA5A JUN BMP5 GLRX OLFML3 NELL1 ATP2B4 MN1 MMD NUP93 NRCAM TCF7L2 GATM MSTN MYCN FAM3C VAV3 EYA1 CARHSP1 NTAN1
COL11A1 MEG3 ACKR3 SOX11 MOXD1 DIPK1A ZFP36L2 POU4F1 FGGY TCF4 OSTF1 FBXO16 ACAT2 CD9 PELI1 DCX ANK2 THEMIS2 TMX4 PRKAR2B PPP1R14B CYRIA EPB41L4B TBC1D9 IGFBP3
ANK1 NR2F2 FGF9 FGFR4
